Organism: Homo sapiens
Source: DISEASES (Jensen lab), knowledge channel; confidence from 1 to 5

Genes annotated directly (1):
- MYH3 (myosin heavy chain 3): confidence 5, MedlinePlus

Term: Freeman-Sheldon syndrome
A distal arthrogryposis characterized by microstomia with a whistling appearance of the mouth, distinctive facies, club foot and joint contractures.
Identifier: DOID:0111604
Synonyms: craniocarpotarsal dysplasia; craniocarpotarsal dystrophy; FSS; whistling face syndrome; whistling face-windmill vane hand syndrome
Parent terms: is a distal arthrogryposis; is a syndrome; is a Crouzon syndrome
